microRNA set: UGAGGCU
Species: Mus musculus
Database: miEAA, miRBase Seed family mature

microRNAs (1):
mmu-miR-7068-5p
